# Tead4 (TEA domain family member 4) (part 1 of 4)

Organism: Mus musculus
Source: TFLink, small- and large-scale evidence

Targets (13465):
1110004F10Rik, 1500011B03Rik, 1700001O22Rik, 1700003F12Rik, 1700009N14Rik, 1700010I14Rik, 1700013G24Rik, 1700020L13Rik, 1700056E22Rik, 1700064H15Rik, 1700086D15Rik, 1700102P08Rik, 1810010H24Rik, 1810024B03Rik, 1810049J17Rik, 1810062G17Rik, 2010109A12Rik, 2010315B03Rik, 2200002D01Rik, 2210016L21Rik, 2310022A10Rik, 2310033P09Rik, 2310057M21Rik, 2410002F23Rik, 2510039O18Rik,
2610008E11Rik, 2610021A01Rik, 2610318N02Rik, 2700049A03Rik, 2810021J22Rik, 2810408A11Rik, 3110001I22Rik, 3110018I06Rik, 3300002I08Rik, 3425401B19Rik, 4833439L19Rik, 4921504E06Rik, 4921508M14Rik, 4930404H24Rik, 4930442H23Rik, 4930444P10Rik, 4930455H04Rik, 4930503L19Rik, 4930507D05Rik, 4930513O06Rik, 4930519P11Rik, 4930523C07Rik, 4930524J08Rik, 4930544D05Rik, 4930550C14Rik,
4930553M12Rik, 4930558K02Rik, 4931422A03Rik, 4932414N04Rik, 4933406P04Rik, 4933415A04Rik, 4933424G06Rik, 4933427D14Rik, 4933428G20Rik, 4933430I17Rik, 5530401A14Rik, 5730522E02Rik, 5730596B20Rik, 5930422O12Rik, 6030452D12Rik, 6030498E09Rik, 6330409D20Rik, 6430548M08Rik, 6430550D23Rik, 6820408C15Rik, 8030441M13Rik, 9130008F23Rik, 9130213A22Rik, 9330161L09Rik, 9430015G10Rik,
9530068E07Rik, 9630041A04Rik, 9930022D16Rik, A130051J06Rik, A1cf, A330017A19Rik, A3galt2, A430033K04Rik, A530016L24Rik, A530084C06Rik, A630076J17Rik, A730015C16Rik, A730049H05Rik, A730061H03Rik, A730071L15Rik, A830005F24Rik, A930002H24Rik, A930003A15Rik, A930004D18Rik, A930033H14Rik, AA474408, AA986860, Aaas, Aacs, Aadac,
Aadacl3, Aadat, Aagab, Aak1, Aamdc, Aamp, Aanat, Aar2, Aars1, Aars2, Aarsd1, Aasdh, Aasdhppt, Aass, Aatf, Aatk, Abat, Abca1, Abca12, Abca17, Abca2, Abca3, Abca4, Abca5, Abca6,
Abca7, Abca8a, Abca8b, Abca9, Abcb10, Abcb11, Abcb1a, Abcb1b, Abcb4, Abcb5, Abcb6, Abcb7, Abcb8, Abcb9, Abcc1, Abcc10, Abcc2, Abcc3, Abcc4, Abcc5, Abcc6, Abcd1, Abcd2, Abcd3, Abcd4,
Abce1, Abcf1, Abcf2, Abcf3, Abcg2, Abcg4, Abcg5, Abcg8, Abhd10, Abhd11, Abhd12, Abhd13, Abhd14a, Abhd14b, Abhd15, Abhd16a, Abhd17a, Abhd17b, Abhd17c, Abhd18, Abhd2, Abhd3, Abhd4, Abhd5, Abhd6,
Abhd8, Abi1, Abi2, Abi3, Abi3bp, Abitram, Abl1, Abl2, Ablim1, Ablim2, Ablim3, Abr, Abra, Abracl, Abraxas1, Abraxas2, Abt1, Abtb1, Abtb2, Abtb3, Acaa1a, Acaa1b, Acaa2, Acaca, Acacb,
Acad10, Acad11, Acad12, Acad8, Acad9, Acadl, Acadm, Acads, Acadsb, Acadvl, Acap1, Acap2, Acap3, Acat1, Acat2, Acat3, Acbd3, Acbd4, Acbd5, Acbd6, Acbd7, Accs, Acd, Ace, Acer2,
Acer3, Ache, Acin1, Ackr1, Ackr3, Ackr4, Ackr5, Acly, Acmsd, Acnat2, Aco1, Aco2, Acot1, Acot11, Acot12, Acot13, Acot2, Acot4, Acot5, Acot6, Acot7, Acot8, Acot9, Acox1, Acox2,
Acox3, Acp1, Acp2, Acp3, Acp5, Acp6, Acrbp, Acsbg1, Acsf2, Acsf3, Acsl1, Acsl3, Acsl4, Acsl6, Acsm1, Acsm3, Acsm5, Acss1, Acss2, Acss3, Acta1, Acta2, Actb, Acte1, Actg1,
Actl6a, Actl6b, Actn1, Actn2, Actn3, Actn4, Actr10, Actr1a, Actr1b, Actr2, Actr3, Actr5, Actr6, Actr8, Acvr1, Acvr1b, Acvr2a, Acvr2b, Acy1, Acy3, Acyp1, Acyp2, Ada, Adam10, Adam11,
Adam12, Adam15, Adam17, Adam19, Adam22, Adam23, Adam32, Adam33, Adam5, Adam8, Adam9, Adamts1, Adamts10, Adamts12, Adamts13, Adamts14, Adamts17, Adamts3, Adamts5, Adamts6, Adamts7, Adamts8, Adamts9, Adamtsl1, Adamtsl2,
Adamtsl4, Adamtsl5, Adap2, Adar, Adarb1, Adat1, Adat2, Adat3, Adck1, Adck2, Adck5, Adcy10, Adcy8, Adcy9, Add1, Add3, Adgra1, Adgra2, Adgra3, Adgrb1, Adgre4, Adgre5, Adgrf1, Adgrf4, Adgrg1,
Adgrg2, Adgrg7, Adgrl1, Adgrl2, Adgrl3, Adgrv1, Adh1, Adh4, Adh5, Adh6b, Adh7, Adhfe1, Adi1, Adipor1, Adipor2, Adk, Adm, Adnp, Adnp2, Ado, Adora1, Adora2b, Adpgk, Adprh, Adprhl1,
Adprm, Adprs, Adra1a, Adra1b, Adra1d, Adra2b, Adrb1, Adrb2, Adrm1, Adsl, Adss1, Adss2, Adtrp, Aebp1, Aebp2, Aen, Afap1, Afap1l1, Afap1l2, Afdn, Aff1, Aff4, Afg1l, Afg2a, Afg3l1,
Afg3l2, Afm, Afmid, Afp, Aftph, Aga, Agap1, Agap2, Agap3, Agbl2, Agbl3, Agbl5, Ager, Agfg1, Agfg2, Aggf1, Agk, Agl, Agmo, Ago1, Ago2, Ago3, Agpat1, Agpat2, Agpat3,
Agpat4, Agpat5, Agps, Agrn, Agrp, Agtpbp1, Agtrap, Agxt, Agxt2, Ahctf1, Ahcy, Ahcyl1, Ahcyl2, Ahdc1, Ahi1, Ahnak, Ahnak2, Ahrr, Ahsa1, Ahsa2, Ahsg, AI182371, AI854703, AI987944, Aida,
Aif1l, Aifm1, Aifm2, Aig1, Aim2, Aimp1, Aimp2, Aip, Aire, Airim, Ajm1, Ajuba, Ak1, Ak2, Ak3, Ak4, Ak5, Ak6, Ak8, Ak9, Akain1, Akap1, Akap10, Akap11, Akap13,
Akap17b, Akap4, Akap7, Akap8l, Akap9, Akip1, Akirin1, Akirin2, Aknad1, Akr1a1, Akr1b1, Akr1b10, Akr1b7, Akr1b8, Akr1c12, Akr1c13, Akr1c14, Akr1c18, Akr1c19, Akr1c20, Akr1c6, Akr1d1, Akr1e1, Akr7a5, Akt1,
Akt1s1, Akt2, Akt3, Aktip, Alad, Alas1, Alb, Albfm1, Alcam, Aldh16a1, Aldh18a1, Aldh1a1, Aldh1a7, Aldh1b1, Aldh1l1, Aldh1l2, Aldh2, Aldh3a1, Aldh3a2, Aldh3b1, Aldh3b2, Aldh4a1, Aldh5a1, Aldh6a1, Aldh7a1,
Aldh8a1, Aldh9a1, Aldoa, Aldob, Aldoc, Alg1, Alg11, Alg12, Alg13, Alg14, Alg2, Alg3, Alg5, Alg6, Alg8, Alg9, Alkbh1, Alkbh3, Alkbh4, Alkbh5, Alkbh6, Alkbh7, Alkbh8, Alms1, Alox12e,
Alox15, Alox5ap, Aloxe3, Alpk2, Alpk3, Alpl, Als2, Als2cl, Alx4, Alyref, Alyref2, Amacr, Ambp, Ambra1, Amd1, Amdhd1, Amdhd2, Amer1, Amfr, Amhr2, Amigo2, Amigo3, Ammecr1, Ammecr1l, Amn1,
Amot, Amotl1, Amotl2, Ampd1, Ampd2, Ampd3, Amt, Amy1, Amz2, Anapc1, Anapc10, Anapc11, Anapc13, Anapc15, Anapc16, Anapc2, Anapc4, Anapc5, Anapc7, Ang, Ang2, Angel1, Angel2, Angpt1, Angpt4,
Angptl2, Angptl3, Angptl4, Angptl7, Ank, Ank1, Ank2, Ank3, Ankdd1b, Ankef1, Ankfy1, Ankhd1, Ankib1, Ankk1, Ankle1, Ankle2, Ankmy1, Ankmy2, Ankra2, Ankrd1, Ankrd10, Ankrd12, Ankrd13a, Ankrd13c, Ankrd16,
Ankrd17, Ankrd2, Ankrd22, Ankrd23, Ankrd24, Ankrd26, Ankrd27, Ankrd28, Ankrd34a, Ankrd35, Ankrd37, Ankrd39, Ankrd40, Ankrd40cl, Ankrd42, Ankrd44, Ankrd46, Ankrd50, Ankrd54, Ankrd55, Ankrd6, Ankrd65, Ankrd9, Anks1, Anks3,
Anks4b, Anks6, Ankzf1, Anln, Ano10, Ano2, Ano4, Ano5, Ano6, Ano8, Anp32a, Anp32b, Anp32e, Anpep, Antkmt, Antxr1, Antxr2, Anxa1, Anxa11, Anxa2, Anxa2r2, Anxa3, Anxa4, Anxa5, Anxa6,
Anxa7, Anxa8, Aoc1l1, Aoc3, Aopep, Aox1, Aox3, Aox4, Ap1ar, Ap1b1, Ap1g1, Ap1g2, Ap1m1, Ap1s1, Ap1s2, Ap1s3, Ap2a1, Ap2a2, Ap2b1, Ap2m1, Ap2s1, Ap3b1, Ap3b2, Ap3d1, Ap3m1,
Ap3m2, Ap3s1, Ap3s2, Ap4b1, Ap4e1, Ap4m1, Ap4s1, Ap5b1, Ap5m1, Ap5s1, Ap5z1, Apaf1, Apba1, Apba3, Apbb1, Apbb2, Apbb3, Apc, Apc2, Apcdd1, Apcs, Apeh, Apela, Apex1, Apex2,
Aph1a, Aph1b, Aph1c, Api5, Apip, Aplf, Apln, Aplnr, Aplp2, Apmap, Apoa2, Apoa5, Apob, Apobec1, Apobec3, Apobr, Apoc1, Apoc2, Apoc3, Apoc4, Apod, Apoe, Apof, Apoh, Apol6,
Apol7a, Apol9b, Apom, Apon, Apoo, Apool, App, Appbp2, Appl1, Appl2, Aprt, Aptx, Aqp1, Aqp11, Aqp3, Aqp6, Aqp8, Aqp9, Araf, Arap1, Arap2, Arap3, Arb2a, Arc, Arcn1,
Arel1, Arf1, Arf2, Arf3, Arf4, Arf5, Arf6, Arfgap1, Arfgap2, Arfgap3, Arfgef1, Arfgef2, Arfip1, Arfip2, Arfrp1, Arg1, Arglu1, Arhgap1, Arhgap10, Arhgap11a, Arhgap12, Arhgap17, Arhgap18, Arhgap19, Arhgap21,
Arhgap22, Arhgap23, Arhgap24, Arhgap25, Arhgap26, Arhgap27, Arhgap28, Arhgap29, Arhgap31, Arhgap32, Arhgap33, Arhgap35, Arhgap39, Arhgap4, Arhgap40, Arhgap42, Arhgap44, Arhgap45, Arhgap6, Arhgap8, Arhgdia, Arhgdib, Arhgdig, Arhgef1, Arhgef10,
Arhgef10l, Arhgef11, Arhgef12, Arhgef16, Arhgef17, Arhgef18, Arhgef19, Arhgef2, Arhgef25, Arhgef26, Arhgef28, Arhgef37, Arhgef38, Arhgef39, Arhgef4, Arhgef40, Arhgef5, Arhgef6, Arhgef7, Arid1a, Arid1b, Arid2, Arid3a, Arid3b, Arid3c,
Arid4a, Arid4b, Arid5a, Arid5b, Arih1, Arih2, Ark2c, Ark2n, Arl1, Arl10, Arl13b, Arl14ep, Arl15, Arl16, Arl2, Arl2bp, Arl3, Arl4a, Arl4c, Arl4d, Arl5a, Arl5b, Arl5c, Arl6, Arl6ip1,
Arl6ip4, Arl6ip5, Arl6ip6, Arl8a, Arl8b, Arl9, Armc1, Armc10, Armc2, Armc5, Armc6, Armc7, Armc8, Armc9, Armcx1, Armcx2, Armcx4, Armcx5, Armh1, Armh3, Armh4, Arnt, Arnt2, Arpc1a, Arpc1b,
Arpc2, Arpc3, Arpc4, Arpc5, Arpc5l, Arpin, Arpp19, Arrb1, Arrb2, Arrdc1, Arrdc2, Arrdc3, Arrdc4, Arsa, Arsg, Arsi, Arsk, Art3, Art4, Art5, Artn, Arv1, Arvcf, As3mt, Asah1,
Asap1, Asap2, Asap3, Asb1, Asb10, Asb12, Asb13, Asb15, Asb16, Asb2, Asb3, Asb4, Asb6, Asb7, Asb8, Ascc1, Ascc2, Ascc3, Ascl4, Ascl5, Asf1a, Asf1b, Asgr1, Asgr2, Ash1l,
Ash2l, Asic1, Asic3, Asic4, Asic5, Asl, Asns, Asnsd1, Aspa, Aspg, Asph, Asphd1, Asphd2, Aspm, Aspn, Aspscr1, Asrgl1, Ass1, Aste1, Astl, Astn1, Asxl1, Asxl2, Asxl3, Atad1,
Atad2, Atad2b, Atad3a, Atad5, Atat1, Atcay, Ate1, Atf1, Atf2, Atf3, Atf4, Atf5, Atf6, Atf6b, Atf7, Atf7ip, Atf7ip2, Atg10, Atg101, Atg12, Atg13, Atg14, Atg16l1, Atg16l2, Atg2a,
Atg2b, Atg3, Atg4a, Atg4b, Atg4c, Atg4d, Atg5, Atg7, Atg9a, Atg9b, Atic, Atl1, Atl2, Atl3, Atm, Atmin, Atn1, Atoh1, Atoh7, Atoh8, Atosa, Atosb, Atox1, Atp10a, Atp10b,
Atp10d, Atp11a, Atp11c, Atp13a2, Atp13a3, Atp13a4, Atp1a1, Atp1b1, Atp1b2, Atp1b3, Atp23, Atp2a2, Atp2a3, Atp2b1, Atp2b2, Atp2b4, Atp2c1, Atp2c2, Atp4a, Atp5f1a, Atp5f1b, Atp5f1c, Atp5f1d, Atp5f1e, Atp5if1,
Atp5mc1, Atp5mc2, Atp5mc3, Atp5me, Atp5mf, Atp5mg, Atp5mj, Atp5mk, Atp5pb, Atp5pd, Atp5pf, Atp5po, Atp6ap1, Atp6v0a1, Atp6v0a2, Atp6v0a4, Atp6v0b, Atp6v0c, Atp6v0d1, Atp6v0e, Atp6v0e2, Atp6v1a, Atp6v1b1, Atp6v1b2, Atp6v1c1,
Atp6v1d, Atp6v1e1, Atp6v1e2, Atp6v1f, Atp6v1g1, Atp6v1g2, Atp6v1h, Atp7a, Atp7b, Atp8a1, Atp8b1, Atp8b2, Atp8b3, Atp8b5, Atp9a, Atp9b, Atpaf1, Atpaf2, Atpsckmt, Atr, Atraid, Atrip, Atrn, Atrnl1, Atrx,
Atxn1, Atxn10, Atxn1l, Atxn2, Atxn2l, Atxn3, Atxn7, Atxn7l1, Atxn7l2, Atxn7l3, Atxn7l3b, AU018091, AU040320, AU041133, Auh, Aup1, Aurka, Aurkaip1, Aurkb, Auts2, Aven, Avil, Avl9, Avpi1, Avpr1a,
Avpr1b, AW146154, AW554918, Axdnd1, Axin1, Axin2, Axl, AY074887, Azgp1, Azi2, Azin1, Azin2, B230217C12Rik, B230307C23Rik, B2m, B3galnt1, B3galnt2, B3galt1, B3galt4, B3galt5, B3galt6, B3gat3, B3glct, B3gnt2, B3gnt4,
B3gnt5, B3gnt7, B4galnt1, B4galnt3, B4galnt4, B4galt1, B4galt2, B4galt3, B4galt4, B4galt5, B4galt6, B4galt7, B4gat1, B930094E09Rik, B9d1, B9d2, Baalc, Baat, Babam1, Babam2, Bacc1, Bace1, Bace2, Bach1, Bach2,
Bad, Bag1, Bag2, Bag3, Bag4, Bag5, Bag6, Bahcc1, Bahd1, Baiap2, Baiap2l1, Bak1, Bambi, Banf1, Banp, Bap1, Bard1, Barhl1, Basp1, Batf3, Bax, Baz1a, Baz1b, Baz2b, Bbc3,
Bbip1, Bbof1, Bbox1, Bbs1, Bbs10, Bbs4, Bbs5, Bbs7, Bbs9, Bbx, BC016579, BC024139, BC024978, BC025920, BC029722, BC034090, BC049762, BC053393, Bcam, Bcap29, Bcap31, Bcar1, Bcar3, Bcas1, Bcas2,
Bcas3, Bcat2, Bccip, Bche, Bckdha, Bckdhb, Bckdk, Bcl10, Bcl11a, Bcl2, Bcl2l1, Bcl2l11, Bcl2l12, Bcl2l13, Bcl2l14, Bcl2l15, Bcl2l2, Bcl3, Bcl6, Bcl6b, Bcl7a, Bcl7b, Bcl7c, Bcl9, Bcl9l,
Bclaf1, Bclaf3, Bco2, Bcor, Bcorl1, Bcr, Bcs1l, Bdh1, Bdh2, Bdkrb1, Bdkrb2, Bdnf, Bdp1, Bean1, Becn1, Bend3, Bend4, Bend5, Bend6, Bend7, Best1, Bet1, Bet1l, Bfar, Bfsp1,
Bgn, Bhlha9, Bhlhe40, Bhlhe41, Bhmt, Bhmt2, Bicc1, Bicd1, Bicd2, Bicdl1, Bicdl2, Bicra, Bicral, Bid, Bik, Bin1, Bin3, Birc2, Birc3, Birc5, Birc6, Birc7, Bivm, Blcap, Blm,
Blmh, Blnk, Bloc1s1, Bloc1s2, Bloc1s3, Bloc1s4, Bloc1s5, Bloc1s6, Bltp1, Bltp3a, Bltp3b, Blvra, Blvrb, Blzf1, Bmal1, Bmf, Bmi1, Bmp1, Bmp10, Bmp2, Bmp2k, Bmp5, Bmp6, Bmp7, Bmp8a,
Bmp8b, Bmper, Bmpr1a, Bmpr1b, Bmpr2, Bms1, Bmyc, Bnc2, Bnip1, Bnip2, Bnip3, Bnip3l, Bnipl, Bod1, Bod1l, Bok, Bola1, Bola2, Bola3, Bop1, Bora, Borcs5, Borcs6, Borcs7, Borcs8,
Bpgm, Bphl, Bpifb1, Bpifb5, Bpifc, Bpnt1, Bpnt2, Bptf, Braf, Brap, Brat1, Brca1, Brca2, Brcc3, Brd1, Brd10, Brd2, Brd3, Brd4, Brd7, Brd8, Brd8dc, Brd9, Brdt, Brf1,
Brf2, Bri3, Bri3bp, Bricd5, Brinp1, Brinp2, Brinp3, Brip1, Brix1, Brk1, Brme1, Brms1, Brms1l, Brox, Brpf1, Brpf3, Brsk1, Brsk2, Brwd1, Brwd3, Bscl2, Bsdc1, Bsg, Bspry, Bst1,
Bst2, Btaf1, Btbd1, Btbd10, Btbd16, Btbd19, Btbd2, Btbd3, Btbd6, Btbd7, Btbd8, Btbd9, Btc, Btf3, Btf3l4, Btg1, Btg2, Btg3, Btn1a1, Btn2a2, Btnl4, Btrc, Bub1, Bub1b, Bub3,
Bud13, Bud23, Bud31, Bysl, Bzw1, Bzw2, C130032M10Rik, C130073F10Rik, C1d, C1galt1, C1galt1c1, C1qbp, C1ql1, C1ql4, C1qtnf1, C1qtnf12, C1qtnf2, C1qtnf4, C1qtnf5, C1qtnf6, C1ra, C1rb, C1rl, C1s1, C2,
C2cd2, C2cd2l, C2cd3, C2cd4b, C2cd4c, C2cd5, C3, C3ar1, C4b, C4bp, C5ar2, C6, C730034F03Rik, C8b, C8g, C9, Ca10, Ca11, Ca12, Ca13, Ca14, Ca3, Ca5a, Ca5b, Ca7,
Ca8, Ca9, Caap1, Cab39, Cab39l, Cabin1, Cables1, Cables2, Cabp1, Cabyr, Cacfd1, Cacna1a, Cacna1b, Cacna1c, Cacna1d, Cacna1g, Cacna1h, Cacna1s, Cacna2d1, Cacna2d2, Cacnb1, Cacnb2, Cacnb3, Cacnb4, Cacng2,
Cacng3, Cactin, Cacul1, Cacybp, Cad, Cadm1, Cage1, Calcb, Calcoco1, Calcrl, Cald1, Calhm5, Calhm6, Calm1, Calm2, Calm3, Calml3, Calml4, Calr, Calr3, Calr4, Calu, Camk1, Camk1d, Camk1g,
Camk2a, Camk2b, Camk2d, Camk2g, Camk2n1, Camk2n2, Camkk2, Camkmt, Camkv, Caml, Camsap1, Camsap2, Camta1, Camta2, Cand1, Cand2, Cant1, Canx, Cap1, Cap2, Capn1, Capn10, Capn15, Capn2, Capn5,
Capn7, Capn9, Capns1, Capns2, Caprin1, Caprin2, Caps2, Capza1, Capza2, Capzb, Card10, Card14, Card19, Card6, Card9, Carf, Carhsp1, Carinh, Carm1, Carmil1, Carnmt1, Carns1, Cars1, Cars2, Casc3,
Casd1, Cask, Caskin1, Caskin2, Casp12, Casp2, Casp3, Casp4, Casp6, Casp7, Casp8, Casp8ap2, Casp9, Casq1, Casq2, Cass4, Cast, Castor1, Castor2, Casz1, Cat, Catip, Catsper2, Catsperd, Catspere2,
Catsperg1, Cav1, Cav2, Cav3, Cavin1, Cavin2, Cavin3, Cavin4, Cbarp, Cbfa2t2, Cbfa2t3, Cbfb, Cbl, Cblb, Cblc, Cbll1, Cbln1, Cbln2, Cbln3, Cbln4, Cbr1, Cbr2, Cbr3, Cbr4, Cbs,
Cbx1, Cbx2, Cbx4, Cbx5, Cbx6, Cbx7, Cbx8, Cby1, Cc2d1a, Cc2d1b, Cc2d2a, Ccar1, Ccar2, Ccbe1, Ccdc102a, Ccdc107, Ccdc116, Ccdc117, Ccdc12, Ccdc120, Ccdc122, Ccdc124, Ccdc126, Ccdc127, Ccdc13,
Ccdc134, Ccdc136, Ccdc137, Ccdc138, Ccdc14, Ccdc141, Ccdc146, Ccdc148, Ccdc15, Ccdc150, Ccdc157, Ccdc158, Ccdc159, Ccdc162, Ccdc163, Ccdc167, Ccdc17, Ccdc171, Ccdc174, Ccdc177, Ccdc18, Ccdc181, Ccdc184, Ccdc186, Ccdc187,
Ccdc191, Ccdc192, Ccdc196, Ccdc201, Ccdc25, Ccdc28a, Ccdc28b, Ccdc30, Ccdc32, Ccdc33, Ccdc34, Ccdc38, Ccdc39, Ccdc40, Ccdc42, Ccdc43, Ccdc47, Ccdc50, Ccdc51, Ccdc57, Ccdc59, Ccdc6, Ccdc61, Ccdc62, Ccdc63,
Ccdc66, Ccdc68, Ccdc69, Ccdc71, Ccdc71l, Ccdc73, Ccdc74a, Ccdc77, Ccdc80, Ccdc82, Ccdc83, Ccdc85b, Ccdc85c, Ccdc86, Ccdc87, Ccdc88a, Ccdc88c, Ccdc9, Ccdc90b, Ccdc91, Ccdc92, Ccdc92b, Ccdc93, Ccdc97, Ccdc9b,
Cchcr1, Ccin, Ccl17, Ccl2, Ccl20, Ccl25, Ccl26, Ccl27a, Ccl6, Ccl7, Ccl9, Ccm2, Ccn1, Ccn2, Ccn4, Ccn5, Ccna1, Ccna2, Ccnb1, Ccnb2, Ccnc, Ccnd1, Ccnd2, Ccnd3, Ccndbp1,
Ccne1, Ccne2, Ccnf, Ccng1, Ccng2, Ccnh, Ccni, Ccnj, Ccnjl, Ccnk, Ccnl1, Ccnl2, Ccno, Ccnq, Ccnt1, Ccnt2, Ccny, Ccnyl1, Ccp110, Ccpg1, Ccr1l1, Ccr5, Ccr7, Ccrl2, Ccs,
Ccsap, Ccser1, Ccser2, Cct2, Cct3, Cct4, Cct5, Cct6b, Cct7, Cct8, Ccz1, Cd109, Cd151, Cd160, Cd164, Cd180, Cd1d1, Cd1d2, Cd2, Cd200l1, Cd200r1l, Cd22, Cd248, Cd24a, Cd27,
Cd274, Cd276, Cd28, Cd2ap, Cd2bp2, Cd300lf, Cd302, Cd320, Cd36, Cd3d, Cd3g, Cd4, Cd44, Cd46, Cd47, Cd55, Cd59a, Cd59b, Cd6, Cd63, Cd68, Cd72, Cd81, Cd82, Cd83,
Cd9, Cd99l2, Cda, Cdadc1, Cdan1, Cdc123, Cdc14a, Cdc14b, Cdc16, Cdc20, Cdc23, Cdc25a, Cdc25b, Cdc25c, Cdc26, Cdc27, Cdc34, Cdc37, Cdc37l1, Cdc40, Cdc42, Cdc42bpa, Cdc42bpb, Cdc42bpg, Cdc42ep1,
Cdc42ep2, Cdc42ep3, Cdc42ep4, Cdc42ep5, Cdc42se1, Cdc42se2, Cdc45, Cdc50a, Cdc5l, Cdc6, Cdc7, Cdc73, Cdca2, Cdca3, Cdca4, Cdca5, Cdca7, Cdca7l, Cdca8, Cdcp1, Cdcp2, Cdh1, Cdh11, Cdh13, Cdh18,
Cdh2, Cdh20, Cdh23, Cdh24, Cdh5, Cdh6, Cdhr1, Cdhr5, Cdin1, Cdip1, Cdipt, Cdiptos, Cdk1, Cdk10, Cdk11b, Cdk12, Cdk13, Cdk14, Cdk15, Cdk16, Cdk17, Cdk18, Cdk19, Cdk2, Cdk20,
Cdk2ap1, Cdk2ap2, Cdk4, Cdk5, Cdk5r1, Cdk5rap1, Cdk5rap2, Cdk5rap3, Cdk6, Cdk7, Cdk8, Cdk9, Cdkal1, Cdkl2, Cdkl3, Cdkl5, Cdkn1a, Cdkn1b, Cdkn2a, Cdkn2aip, Cdkn2b, Cdkn2c, Cdkn2d, Cdkn3, Cdnf,
Cdo1, Cdon, Cdpf1, Cdr2, Cdr2l, Cds1, Cds2, Cdsn, Cdt1, Cdv3, Cdyl, Cdyl2, Ceacam1, Cebpa, Cebpb, Cebpd, Cebpg, Cebpz, Cebpzos, Cecr2, Cela3a, Celf1, Celf2, Celf6, Celsr2,
Cemip, Cemip2, Cenatac, Cend1, Cenpa, Cenpb, Cenpc1, Cenpe, Cenpf, Cenph, Cenpi, Cenpk, Cenpl, Cenpm, Cenpn, Cenpo, Cenpp, Cenpq, Cenps, Cenpt, Cenpu, Cenpv, Cenpw, Cenpx, Cep104,
Cep112, Cep120, Cep126, Cep128, Cep131, Cep135, Cep152, Cep162, Cep164, Cep170, Cep170b, Cep19, Cep192, Cep250, Cep290, Cep295, Cep350, Cep41, Cep44, Cep55, Cep57, Cep57l1, Cep63, Cep68, Cep70,
Cep72, Cep76, Cep78, Cep83, Cep85, Cep85l, Cep89, Cep95, Cep97, Cept1, Cercam, Cerk, Cerkl, Cers1, Cers2, Cers3, Cers4, Cers5, Cers6, Cert1, Ces1b, Ces1c, Ces1d, Ces1e, Ces1f,
Ces1g, Ces2a, Ces2b, Ces2e, Ces2f, Ces2g, Ces3b, Cetn2, Cetn3, Cetn4, Cfap100, Cfap119, Cfap126, Cfap157, Cfap184, Cfap20, Cfap206, Cfap20dc, Cfap210, Cfap221, Cfap251, Cfap263, Cfap298, Cfap299, Cfap300,
Cfap36, Cfap410, Cfap44, Cfap45, Cfap46, Cfap52, Cfap53, Cfap54, Cfap57, Cfap58, Cfap61, Cfap69, Cfap70, Cfap74, Cfap77, Cfap91, Cfap97, Cfap97d1, Cfb, Cfdp1, Cfh, Cfhr1, Cfhr2, Cfhr4, Cfi,
Cfl1, Cfl2, Cflar, Cfp, Cftr, Cgas, Cggbp1, Cgn, Cgnl1, Cgref1, Cgrrf1, Ch25h, Chac1, Chac2, Chadl, Chaf1a, Chaf1b, Champ1, Chchd1, Chchd10, Chchd2, Chchd2l2, Chchd3, Chchd4, Chchd5,
Chchd6, Chchd7, Chd1, Chd1l, Chd2, Chd3, Chd4, Chd6, Chd7, Chd8, Chd9, Chdh, Chek1, Chek2, Cherp, Chfr, Chic1, Chic2, Chid1, Chka, Chkb, Chl1, Chm, Chmp1a, Chmp1b2,
Chmp2a, Chmp2b, Chmp3, Chmp4b, Chmp4c, Chmp5, Chmp6, Chmp7, Chn1, Chn2, Chordc1, Chp1, Chpf, Chpf2, Chpt1, Chrac1, Chrdl2, Chrna1, Chrna10, Chrna2, Chrna4, Chrna6, Chrna7, Chrna9, Chrnb1,
Chrnb2, Chrne, Chrng, Chst11, Chst12, Chst13, Chst14, Chst15, Chst4, Chst8, Chsy1, Chsy3, Chtf18, Chtf8, Chtop, Chuk, Churc1, Ciao1, Ciao2a, Ciao2b, Ciao3, Ciapin1, Ciart, Cib1, Cib4,
Cibar1, Cibar2, Cic, Cideb, Cilk1, Cimap1b, Cimap1c, Cimap2, Cimap3, Cimip2a, Cimip2b, Cimip3, Cimip4, Cinp, Cip2a, Cipc, Cirbp, Cirsr, Cisd1, Cisd2, Cisd3, Cish, Cit, Cited1, Cited2,
Cited4, Ciz1, Ckap2, Ckap2l, Ckap5, Ckb, Cklf, Ckmt1, Cks1b, Cks1brt, Cks2, Clasp1, Clasp2, Clasrp, Clba1, Clca3a1, Clca3a2, Clcc1, Clcf1, Clcn2, Clcn3, Clcn4, Clcn5, Clcn6, Clcn7,
Cldn10, Cldn12, Cldn14, Cldn15, Cldn20, Cldn23, Cldn3, Cldn34c1, Cldn4, Cldn7, Cldn9, Cldnd1, Clec14a, Clec16a, Clec18a, Clec2d, Clec2h, Clec3b, Clec4a1, Clec4f, Clec4g, Clgn, Clhc1, Clic1, Clic3,
Clic4, Clic5, Clint1, Clip1, Clip2, Clip4, Clk1, Clk2, Clk3, Clk4, Clmp, Cln3, Cln5, Cln6, Cln8, Clns1a, Clock, Clp1, Clpb, Clpp, Clpsl2, Clptm1, Clptm1l, Clpx, Clspn,
Clstn3, Clta, Cltb, Cltc, Clu, Cluh, Clybl, Cmah, Cmas, Cmbl, Cmc1, Cmc2, Cmc4, Cmip, Cmklr1, Cmpk1, Cmpk2, Cmss1, Cmtm6, Cmtm7, Cmtm8, Cmtr1, Cmtr2, Cnbd2, Cnbp,
Cndp1, Cndp2, Cnep1r1, Cngb1, Cnih1, Cnih3, Cnih4, Cnksr1, Cnksr3, Cnmd, Cnn1, Cnn2, Cnn3, Cnnm1, Cnnm2, Cnnm3, Cnnm4, Cnot1, Cnot10, Cnot11, Cnot12, Cnot2, Cnot3, Cnot4, Cnot6,
Cnot6l, Cnot7, Cnot8, Cnot9, Cnp, Cnppd1, Cnpy2, Cnpy3, Cnpy4, Cnr1, Cnr2, Cnst, Cntd1, Cntf, Cntfr, Cntln, Cntn2, Cntn4, Cntnap1, Cntnap2, Cntnap4, Cntnap5b, Cntrl, Cntrob, Coa3,
Coa4, Coa5, Coa6, Coa7, Coa8, Coasy, Cobl, Cobll1, Cog1, Cog3, Cog4, Cog5, Cog6, Cog8, Coil, Col11a1, Col11a2, Col12a1, Col13a1, Col14a1, Col15a1, Col16a1, Col17a1, Col18a1, Col1a1,
Col1a2, Col23a1, Col27a1, Col2a1, Col3a1, Col4a1, Col4a2, Col4a3, Col4a4, Col4a5, Col4a6, Col5a1, Col5a2, Col6a1, Col6a2, Col8a1, Col9a3, Colec10, Colec11, Colec12, Colgalt1, Colgalt2, Colq, Commd1, Commd10,
Commd1b, Commd2, Commd3, Commd4, Commd5, Commd6, Commd7, Commd8, Commd9, Comp, Comt, Comtd1, Cop1, Copa, Copb1, Copb2, Cope, Copg1, Copg2, Coprs, Cops2, Cops3, Cops4, Cops5, Cops6,
Cops7a, Cops7b, Cops8, Cops9, Copz1, Copz2, Coq10b, Coq2, Coq3, Coq4, Coq5, Coq6, Coq7, Coq8a, Coq8b, Coq9, Corin, Coro1b, Coro1c, Coro2b, Coro6, Coro7, Cotl1, Cox10, Cox11,
Cox14, Cox15, Cox16, Cox17, Cox18, Cox19, Cox20, Cox4i1, Cox4i2, Cox5a, Cox5b, Cox5b-ps, Cox6a1, Cox6b1, Cox6b2, Cox6c, Cox7a1, Cox7a2, Cox7a2l, Cox7b, Cox7c, Cox8a, Coxfa4, Cp, Cpa2,
Cpa4, Cpa6, Cpap, Cpb2, Cpd, Cpeb1, Cpeb2, Cpeb3, Cpeb4, Cped1, Cplane1, Cplane2, Cplx3, Cpm, Cpn1, Cpn2, Cpne1, Cpne2, Cpne3, Cpne4, Cpne7, Cpne8, Cpne9, Cpox, Cpq,
Cps1, Cpsf1, Cpsf2, Cpsf3, Cpsf4, Cpsf4l, Cpsf6, Cpsf7, Cpt1a, Cpt1b, Cpt1c, Cpt2, Cptp, Cpxm1, Cpz, Cr1l, Cr2, Crabp2, Cracd, Cracr2a, Cracr2b, Cradd, Cramp1, Crat, Crb2,
Crb3, Crbn, Crcp, Crct1, Creb1, Creb3, Creb3l1, Creb3l2, Creb3l3, Creb3l4, Creb5, Crebl2, Crebrf, Crebzf, Creg1, Creld1, Creld2, Crem, Crhr2, Crim1, Crip1, Crip2, Cript, Crispld2, Crk,
Crkl, Crlf1, Crlf2, Crlf3, Crls1, Crmp1, Crnkl1, Crnn, Crocc, Crot, Crp, Crppa, Crtap, Crtc1, Crtc2, Crtc3, Cry1, Cry2, Cryaa, Cryab, Cryba1, Crybb3, Crybg1, Crybg2, Crygn,
Crygs, Cryl1, Crym, Cryz, Cryzl1, Cryzl2, Cs, Csad, Csdc2, Csde1, Cse1l, Csf1, Csf2ra, Csf2rb, Csgalnact2, Csk, Csmd3, Csnk1a1, Csnk1d, Csnk1e, Csnk1g1, Csnk1g2, Csnk1g3, Csnk2a1, Csnk2a2,
Csnk2b, Cspg4, Cspg4b, Cspg5, Cspp1, Csrnp1, Csrnp2, Csrnp3, Csrp1, Csrp2, Csrp3, Cst3, Cst7, Cstad, Cstb, Cstdc1, Cstdc2, Cstf1, Cstf2, Cstf2t, Cstf3, Ct55, Ctbp1, Ctbp2, Ctbs,
Ctc1, Ctcf, Ctdnep1, Ctdp1, Ctdsp1, Ctdsp2, Ctdspl, Ctdspl2, Ctf1, Cth, Ctif, Ctla2a, Ctla2b, Ctnna1, Ctnna3, Ctnnal1, Ctnnb1, Ctnnbip1, Ctnnbl1, Ctnnd1, Ctnnd2, Ctns, Ctps1, Ctps2, Ctr9,
Cts3, Ctsa, Ctsb, Ctsc, Ctsd, Ctse, Ctsh, Ctsl, Ctso, Ctsz, Cttn, Cttnbp2nl, Ctu1, Ctu2, Ctxn1, Cuedc1, Cuedc2, Cul1, Cul2, Cul3, Cul4a, Cul4b, Cul5, Cul7, Cul9,
Cuta, Cutal, Cutc, Cux1, Cux2, Cwc15, Cwc22, Cwc25, Cwc27, Cwf19l1, Cwf19l2, Cx3cl1, Cxadr, Cxcl1, Cxcl10, Cxcl11, Cxcl12, Cxcl16, Cxcl17, Cxcl5, Cxcr3, Cxcr4, Cxcr6, Cxxc1, Cxxc4,
Cxxc5, Cyb561, Cyb561a3, Cyb561d1, Cyb561d2, Cyb5a, Cyb5b, Cyb5d1, Cyb5d2, Cyb5r1, Cyb5r3, Cyb5r4, Cyb5rl, Cybc1, Cyc1, Cycs, Cyfip1, Cyfip2, Cyhr1, Cyld, Cyp17a1, Cyp1a1, Cyp1a2, Cyp1b1, Cyp20a1,
Cyp21a1, Cyp26a1, Cyp26c1, Cyp27a1, Cyp2a12, Cyp2a22, Cyp2b10, Cyp2b9, Cyp2c23, Cyp2c29, Cyp2c37, Cyp2c38, Cyp2c39, Cyp2c50, Cyp2c54, Cyp2c67, Cyp2c68, Cyp2c69, Cyp2c70, Cyp2d10, Cyp2d22, Cyp2d26, Cyp2d9, Cyp2e1, Cyp2f2,
Cyp2g1, Cyp2j5, Cyp2j6, Cyp2j9, Cyp2r1, Cyp2u1, Cyp39a1, Cyp3a13, Cyp3a25, Cyp3a57, Cyp3a59, Cyp46a1, Cyp4a31, Cyp4a32, Cyp4b1, Cyp4f13, Cyp4f14, Cyp4f15, Cyp4f16, Cyp4f17, Cyp4v3, Cyp51, Cyp7a1, Cyp8b1, Cyren,
Cyria, Cyrib, Cys1, Cystm1, Cyth1, Cyth2, Cyth3, Cytl1, Cyyr1, Czib, D130043K22Rik, D16Ertd472e, D17H6S53E, D2hgdh, D330020A13Rik, D3Ertd751e, D430019H16Rik, D430041D05Rik, D5Ertd579e, D630036H23Rik, D630039A03Rik, D630045J12Rik, D7Ertd443e, D8Ertd738e, D930048N14Rik,
Daam1, Dab2, Dab2ip, Dach1, Dact1, Dact3, Dad1, Dag1, Daglb, Dalrd3, Dao, Dap, Dap3, Dapk1, Dapk2, Dapk3, Dapl1, Dapp1, Dars1, Dars2, Daxx, Dazap1, Dazap2, Dbf4, Dbi,
Dbil5, Dbn1, Dbndd2, Dbnl, Dbp, Dbr1, Dbt, Dcaf1, Dcaf10, Dcaf11, Dcaf12, Dcaf13, Dcaf15, Dcaf17, Dcaf4, Dcaf5, Dcaf6, Dcaf7, Dcaf8, Dcakd, Dcbld1, Dcbld2, Dcdc2a, Dck, Dclk1,
Dclk2, Dclre1a, Dclre1b, Dclre1c, Dcn, Dcp1a, Dcp1b, Dcp2, Dcph1, Dcps, Dcst1, Dctd, Dctn1, Dctn2, Dctn3, Dctn4, Dctn5, Dctn6, Dctpp1, Dcun1d1, Dcun1d3, Dcun1d4, Dcun1d5, Dcx, Dcxr,
Dda1, Ddah1, Ddah2, Ddb1, Ddb2, Ddc, Ddhd1, Ddhd2, Ddi2, Ddias, Ddit3, Ddit4, Ddo, Ddost, Ddr1, Ddr2, Ddrgk1, Ddt, Ddx1, Ddx10, Ddx17, Ddx18, Ddx19a, Ddx19b, Ddx20,
Ddx21, Ddx23, Ddx24, Ddx25, Ddx27, Ddx31, Ddx39a, Ddx39b, Ddx3x, Ddx3y, Ddx41, Ddx42, Ddx43, Ddx46, Ddx47, Ddx49, Ddx50, Ddx51, Ddx52, Ddx54, Ddx55, Ddx56, Ddx59, Ddx6, Ddx60,
Deaf1, Decr1, Decr2, Dedd, Dedd2, Def6, Def8, Defb1, Defb10, Defb11, Defb23, Defb30, Defb41, Defb42, Degs1, Degs2, Dek, Dele1, Dennd10, Dennd11, Dennd1a, Dennd1b, Dennd2a, Dennd2b, Dennd2c,
Dennd2d, Dennd3, Dennd4a, Dennd4b, Dennd4c, Dennd5a, Dennd5b, Dennd6a, Dennd6b, Denr, Depdc1a, Depdc1b, Depdc5, Depdc7, Depp1, Deptor, Dera, Derl1, Derl2, Derl3, Derpc, Des, Desi1, Desi2, Det1,
Deup1, Dexi, Dffa, Dffb, Dgat1, Dgat2, Dgcr2, Dgcr6, Dgcr8, Dgka, Dgkd, Dgke, Dgkh, Dgki, Dgkq, Dgkz, Dglucy, Dguok, Dhcr24, Dhcr7, Dhdds, Dhfr, Dhodh, Dhps, Dhrs1,
Dhrs11, Dhrs13, Dhrs3, Dhrs4, Dhrs7, Dhrs7b, Dhrs9, Dhtkd1, Dhx15, Dhx16, Dhx29, Dhx30, Dhx32, Dhx33, Dhx34, Dhx35, Dhx36, Dhx37, Dhx38, Dhx40, Dhx57, Dhx58, Dhx8, Dhx9, Diablo,
Diaph1, Diaph2, Diaph3, Dicer1, Dido1, Dimt1, Dio1, Dio2, Dip2a, Dip2b, Dip2c, Dipk1a, Dipk1b, Dipk2a, Dis3, Dis3l, Dis3l2, Disc1, Disp1, Disp2, Dixdc1, Dkc1, Dkk1, Dkk2, Dkk4,
Dlat, Dlc1, Dlec1, Dlg1, Dlg2, Dlg3, Dlg4, Dlg5, Dlgap1, Dlgap3, Dlgap4, Dlgap5, Dlk1, Dll1, Dll3, Dlst, Dlx4, Dlx5, Dmac1, Dmac2, Dmac2l, Dmap1, Dmc1, Dmd, Dmgdh,
Dmkn, Dmp1, Dmpk, Dmrt2, Dmrta2, Dmtf1, Dmtn, Dmwd, Dmxl1, Dmxl2, Dna2, Dnaaf1, Dnaaf10, Dnaaf11, Dnaaf19, Dnaaf2, Dnaaf3, Dnaaf4, Dnaaf5, Dnah1, Dnah11, Dnah14, Dnah17, Dnah6, Dnah7b,
Dnah9, Dnai1, Dnai2, Dnai3, Dnai4, Dnai7, Dnaja1, Dnaja2, Dnaja3, Dnajb1, Dnajb11, Dnajb12, Dnajb14, Dnajb2, Dnajb4, Dnajb5, Dnajb6, Dnajb9, Dnajc1, Dnajc10, Dnajc11, Dnajc12, Dnajc13, Dnajc14, Dnajc15,
Dnajc16, Dnajc17, Dnajc18, Dnajc19, Dnajc2, Dnajc21, Dnajc22, Dnajc24, Dnajc25, Dnajc27, Dnajc28, Dnajc3, Dnajc30, Dnajc4, Dnajc5, Dnajc6, Dnajc7, Dnajc8, Dnajc9, Dnal4, Dnali1, Dnase1l1, Dnase1l2, Dnase1l3, Dnase2a,
Dnase2b, Dner, Dnhd1, Dnlz, Dnm1, Dnm1l, Dnm2, Dnm3, Dnmbp, Dnmt1, Dnmt3a, Dnmt3b, Dnpep, Dnph1, Dnttip1, Dnttip2, Dock1, Dock10, Dock3, Dock4, Dock5, Dock6, Dock7, Dock8, Dock9,
Dohh, Dok1, Dok2, Dok3, Dok7, Dolk, Dolpp1, Donson, Dop1a, Dop1b, Dot1l, Dpagt1, Dpcd, Dpep1, Dpep2, Dpf1, Dpf2, Dpf3, Dph2, Dph3, Dph5, Dph6, Dph7, Dpm1, Dpm2,
Dpm3, Dpp6, Dpp7, Dpp8, Dpp9, Dpy19l1, Dpy19l3, Dpy19l4, Dpy30, Dpyd, Dpysl2, Dpysl4, Dpysl5, Dr1, Dram1, Dram2, Drap1, Drc1, Drc10, Drc11, Drc11l, Drc2, Drc3, Drc7, Drc8,
Drg1, Drg2, Drosha, Dsc1, Dsc2, Dsc3, Dscam, Dscc1, Dse, Dsel, Dsg1a, Dsg2, Dsg3, Dsn1, Dsp, Dst, Dstn, Dstyk, Dtd1, Dtd2, Dtl, Dtna, Dtnb, Dtnbp1, Dtwd1,
Dtwd2, Dtx1, Dtx2, Dtx3, Dtx3l, Dtx4, Dtymk, Duox2, Duoxa1, Duoxa2, Dus1l, Dus2, Dus4l, Dusp1, Dusp10, Dusp11, Dusp12, Dusp13, Dusp14, Dusp16, Dusp18, Dusp19, Dusp2, Dusp22, Dusp23,
Dusp28, Dusp3, Dusp5, Dusp6, Dusp7, Dusp8, Dusp9, Dut, Dux, Dvl1, Dvl2, Dvl3, Dxo, Dym, Dynap, Dync1h1, Dync1i2, Dync1li1, Dync1li2, Dync2h1, Dync2i1, Dync2li1, Dynll1, Dynll2, Dynlrb1
